Gene set: CTCF_liver_mm9_1 (part 1 of 2)
Species: Mus musculus (genes given as human orthologs)
Database: Harmonizome dataset ENCODE Transcription Factor Binding Site Profiles
Set type: transcription factor binding site profile
Association: gene-transcription factor binding site profile associations by binding of transcription factor near transcription start site of gene in cell line
Measurement: transcription factor DNA-binding by ChIP-seq

Genes (3636):
DERA CAPRIN2 SCAF8 KIFAP3 M6PR DNM1L ATP2C2 EPB41L4B KCTD6 TTLL13 PITPNM1 C9orf40 YTHDC2 DKK1 SEMA4C PLCB1 PPP1R3C RAB32 EPHA4 RNF144A CPLX2 COL26A1 RSAD1 SLC7A7 FAM167B
COL23A1 ATP5MJ LRP10 TRPC3 SBK2 SOX11 GP9 G0S2 USF2 NCOA1 NT5M NR1H3 PALS2 RNF43 SRF FBXO7 KIAA1191 SERPINB1 IRAK1 ST8SIA1 SOCS2 PROM1 CD276 SNX24 ORAI3
FADD GATAD1 CBR3 DACT1 TXNRD2 MITD1 GNAS RALGAPB NHS INSC SESN3 SFN CNTFR CHD9 TAFA3 NTN5 BAZ1B ZNF212 TSFM TAL2 STK4 HAPLN1 TIMP2 NRARP GOLGA2
RAI2 GCSAM TGM2 CCDC138 SNHG8 MAN2B2 ALOX12P2 VLDLR PPFIA4 GLE1 MTX1 SCARNA17 FNBP1 RNF150 SETD5 KCNQ3 CRHR1 RAB29 SETDB2 ZNF703 EP400 SOX6 NWD1 CNPPD1 DVL1
TSLIG3B TMEM45B MIR24-2 CDC123 CITED2 REV3L ZNF335 C6orf118 FRG1 TOM1L2 HOXB5 ING5 C5orf15 APLF CLCC1 SHISAL2A CBX2 SLC4A8 AOX1 DNMT3A MAPK9 SYNGR1 ATG101 UBR7 CYS1
PRADC1 PREP SH3KBP1 SLIT3 CPT1A MDP1 RAB31 CSPP1 CLPTM1 PKN3 MPPED2 ZBTB7C CHST7 SLC25A37 MRPS14 PIGY OLFML3 GIGYF1 PAK1 HOXC5 SAP25 C9orf85 SMCO1 TGFB1I1 HS1BP3
DISP3 NPR3 RBM4B HLA-DQA1 CLDN20 YBEY ADPRS MSRB2 DLL4 ABCC8 NSMCE4A ALPK1 PRRG4 SMIM1 IL12B RASAL1 CTCF ACOT9 SWAP70 ARRDC2 MOCS1 DEPTOR ARSB MORC4 TRIM28
BOK PNISR SNX33 CYP21A2 CD164 UTP3 HIP1 TUBB TRIM2 CAMTA1 TBC1D4 FAM20A PLD2 PSMC3IP VSNL1 TMEM102 EPHB1 NCKAP1 ICAM4 WDR25 PHOSPHO2 SNAI3 SNAI1 MYO1B DENND6B
FAF2 CLEC4G PRSS57 HOMER1 PTHLH TMEM198 TRAF5 NEU1 DET1 PARM1 FAM171A1 TMEM126A ADRA1B CSNK2A2 INTS7 UBE2K TMEM163 ULK2 DAPK1 PPP4R1 CELSR3 MEMO1 NTF3 LTB4R2 TYW3
INTS1 WIF1 POLQ HDAC10 CCDC71L TMEM65 CRYBA2 CABIN1 TAS1R1 PRDX1 POU2AF3 TRMO RMND5B C2CD4D SEC63 RASIP1 TSC1 VAMP8 KIT PRPF38B BRAF DNAJB2 DTWD2 RPL27 GNAT1
PLK2 NCALD TMEM44 MXI1 GUCY1A2 TACO1 FAM3A DCTPP1 ST6GALNAC6 AQR GNMT TMBIM4 TMEM208 TYRO3 SCAI WDR37 PCDHGA12 TNS3 DENR ACTR1B IRF8 PPL ATP1A1 LAMTOR2 ZBTB45
RIOX2 KCTD12 H2BC26 RHPN2 UQCRC1 MRPL17 AKAP14 BAZ2A VKORC1 ADAMTS16 ZNF592 PRND SEC14L5 IL6 STRA13 ZNRF2 IGSF9 ECHDC1 ADAM32 MMP19 TNFRSF8 PIH1D1 IRAK3 IPO9 UPK1A
SRCIN1 USP27X KLHDC10 STK32B SH3GLB2 RCC1 POLR1D GIT1 TOP1MT TTC9B DKK2 RPUSD2 DHRS4 SH3RF3 COL1A1 NHERF4 PARP3 HEXIM1 BTG1 DDAH2 LIG4 RAB3IP RERG TRIB2 SMAGP
MYO1H C16orf46 CDH4 CELF1 POM121 FAM120AOS ATG16L2 SLC4A9 C12orf57 TCAM1P GJC2 TCF7L1 LRP2BP MMAA STAT3 EEIG2 GLI1 DDX20 SELL COG1 DESI2 SDF4 PFDN5 KLC2 TEX22
CDC73 FHOD3 ADGRB1 PDE8B GDI1 DSCR8 LSR APOBEC3B PI4K2B CSK KDELR1 TTPAL CEP85 FAM234A BICDL2 CCDC85A PER2 STX16 GYPA SCARB1 NPM3 DCAF10 ZMYM2 RNF215 FIBIN
CDC34 XXYLT1 NEK9 POLR2C TTC7B NPFF ROBO1 SMC3 PALM DYNC1LI2 KATNBL1 PMPCB ADAMTS15 SLC22A4 OTOS ZC3H7A LTBP4 RASD1 LPAR3 GIPC3 DCAF12L1 GDPD2 SLC22A23 SPATA3 CERCAM
BORCS5 THBS3 APOE DEPP1 RPL37 RPS5 BCL7C ISOC2 CIZ1 PAFAH1B1 LIMD1 ZC3H10 SNAPC2 ALB GIMAP3P AGAP2 HAUS4 CAMKK2 APBA2 EGR1 NEFH TBC1D25 SLC30A5 GALNTL5 SF3A3
H3C6 SMTNL2 DIO3 AJM1 PIP5K1C ABCA3 SAMD5 SLC35B2 HNRNPH3 ACACA USP42 ERRFI1 FLT3LG HBEGF SIAH3 DUSP3 ST6GALNAC4 MST1R GET1 NAPRT SENP5 LONRF3 TLR1 CRB3 LSM4
MAP3K20 RILP GADD45GIP1 SSH2 LANCL3 FASN CDK5RAP3 IVNS1ABP RAB4B TOGARAM2 HCN1 FADS1 B3GNT8 ARHGAP9 SYNPO2 NECTIN1 ANKRD63 CCDC42 SUPT5H HIF3A SNORA44 ZPBP ATRAID TENT5A FKBP2
ASB16 TBC1D9B GAS2L1 RNPEPL1 GRIN2B MND1 RPP25L PCDHGC3 HMG20B RFC2 ABHD14B SFPQ NAA20 ASB6 NECTIN2 UBE3D STK11 RNASEL LGI1 RFX2 LACC1 PSMC4 RUNX2 ADCY5 AIRE
SSNA1 SEC14L1 ATP7A ZNF638 TET1 PYCR3 HOOK2 CEBPD NSUN6 RPL26 HECTD1 VPREB1 WDR38 ATP6V1G2 DSTYK H1-6 MEPCE COX15 RUBCNL ADGRB2 TRABD2B CDK14 POLR2I CDK19 NARF
CEP120 MORN3 TMPRSS6 UBC FAM3C PPP5C EFNA4 MED20 PTGR1 NPR2 TMEM134 FGF18 SIK2 CDKN2B ACOT2 SEPHS2 PRODH2 ACOX1 KANSL1 PPARGC1B BAHD1 PSMD1 DDHD1 PAIP1 ACTN1
PCBP2 POLR2J MACIR HES1 HARS2 RHBDF2 POU5F2 TRIM69 CCDC177 SLC6A8 KLK10 MIR143 FAM107A PCDHB8 CNIH1 PPDPF PAPSS2 TADA1 SLC5A1 PARL NSUN5 CCN1 GLI2 MYO10 MYOG
MIR20A PCP4 NSL1 FUZ PIGP WFDC9 FBP2 SLCO2B1 PFN4 CFAP210 AUP1 SMIM12 RRP1 MARVELD3 SF3B2 VSIR NPC1 PLCL1 TLE2 HAL IL20RA GPR135 UPF3A C2CD5 RFX7
ZC3H12C FXYD3 IL7 TMEM176B XKR4 LTBP2 KLF16 DHRS13 RPL24 GALNT1 SULF2 RPL5 LTBP1 NAA16 KDM1A OSCAR STPG1 ELOVL1 MC5R FES H1-10 PCDH7 CLSTN2 DENND10 PDE5A
SMIM13 PITPNC1 S100A7A SH2D4A SLC25A34 FNIP2 REX1BD FOXA2 M1AP FAM229A APEH KCNJ2 RPL7 BTNL10P CELF5 ZNF777 ADAMTS7 LRRC10B NCKIPSD QDPR CLU MED11 POU2F2 BEST2 TIGD2
TARS3 COXFA4L3 ATXN7L1 TPCN2 GNAZ POFUT1 ALKBH2 PLCD3 KIF26A IFT46 CIBAR2 GPR160 UNC5CL ABR CCDC97 ZNF821 FGD6 H2AZ1 DNTTIP2 PDGFRL FNTA TMPPE SLC35F1 GDF2 CCT5
ARHGEF16 PRSS56 WWOX ANKRD44 NRF1 HAPSTR1 MIR375 MIR103A1 ITIH1 RDH11 CDK20 MIR5100 TMEM270 DCTN1 FXR2 ADCY4 HERC4 MYC AVEN AP5S1 PPP1R42 GRK5 CFAP43 COX11 SLC19A1
THRA CCDC102A PRKN CCDC148 DTD1 PYROXD1 CERS5 DNAJB5 B3GNT3 PDRG1 H2BC21 NGDN MRPL53 BTBD16 MAN2A1 INPP5E FAM228B SPP1 LMOD3 TLCD2 MICAL3 GBP2 FNDC8 S100A14 VTI1B
PDS5B CAMK2G MARVELD2 FGF19 TXNDC9 HGFAC TMEM158 KRT8 FYTTD1 LOC100505478 VPS35L EIF2B5 APOA1 RCC2 INO80D RHBDD2 SEC24B ISLR2 NXN ATP5MC2 XTBD1 IFT122 CLCN4 CPLANE2 MAN2C1
FRS3 NUP133 LHFPL6 SNHG5 MIR27A TMEM121 GDA CFAP97D1 SPRTN SYPL1 SCN2A SYS1 STAG2 POGLUT3 ATP8B2 DNAJC12 RAB27A ABHD14A RAI14 DDX23 TRAPPC3 HTR3B TNR ANP32B CBX4
WNT7A MTHFS AREG BSX POLR3E PYCARD DRD1 SAMD1 MYOD1 UQCRC2 P3H2 FAM131B YAE1 SERPINB9 ATAD2B VEZT TCEA2 ZBTB14 H3C3 NR1I2 EXOSC6 UBA2 CUL5 MAF PRPH
RTCA ADAMTSL5 ZFP2 USP50 PCDH8 RASSF3 ECD LBH MAGT1 KPTN TMEM14A TOX4 H2AC21 RNF122 AVPR1B CNMD TPRG1L GNG2 TFEB SIPA1L1 PHLPP2 C6orf89 NOC3L LIX1 OR2AG2
TTLL6 MAN2A2 ALDH5A1 ZC3H7B XPO1 MERTK PRDM1 IL36G ARTN RNF169 KLF6 CPNE8 COL13A1 AFG2B VAMP5 PLEKHO2 RGS3 PPP1CA TOR1AIP1 AP1AR MAP2K1 PTPN3 SLC25A1 RASGEF1C GAS1
FGFBP3 P2RY13 ZAR1L COLEC12 MAST1 RNF141 SYT7 CCDC59 MIR3065 PRSS41 MACROH2A2 FAM199X SHC4 EHD1 MSRA SAT1 SCD5 SH3GLB1 SLC25A33 CD7 NOB1 TFCP2L1 CDS2 PPP1R9A UBXN2A
RBM48 TMC5 RAB1B TBX3 PEG10 PENK ARMC5 MYO7A HPN MIR449A USP9X CA14 MICAL2 TMEM191C GTF3C6 DDIT4 FBXO32 ASF1A TNS1 LRRC3C SNRPD1 FEM1A RRS1 SCMH1 RRP9
PCNX1 RASL10A NAA50 NMUR1 CLEC2D MYO9B MIR338 NLRX1 RBPMS SLC12A3 TEN1 PM20D2 RPL36A SENP3 SPG7 MEA1 DPP8 SLC13A2 FAT4 CSTL1 SLC35F3 PEX5 UPK2 MARCHF5 MRPL38
ITGB6 ECT2L GDF15 RNF14 KCTD18 MRPL11 CHRM5 BDH2 ZMYM3 FERMT3 UNC5B PLXNC1 TM4SF5 GDPD1 HM13 MELTF THAP11 TRPC4AP SIN3A BCL2L13 ATP5F1D NEURL2 METTL25B PCDHGB5 EPHB6
ICAM5 RAB42 GRK2 TMEM38B SLC52A3 CENPB SLC10A4 IRF7 RRH IFT38 BECN1 CHST15 C1QBP MIR92B SCARB2 NOL7 C5orf63 POLR2F C1orf35 C11orf86 CCDC124 SPOCK1 P3H3 TAB1 GUCY1B2
SEMA3F MT3 ELOVL7 ARID3A ZC3H15 FMC1 INSRR BCAS2 RUVBL2 ATP6V0D1 ABCA1 CDC42EP2 PCSK5 ABTB2 GRK4 RAE1 FAR1 CLEC18A TSPAN18 PCSK6 DHRS1 CYP24A1 TTC19 CIB2 ENTPD6
SKI MED19 DUSP14 CALB2 FADS2 CAV1 RASL11A FNDC3B DYRK3 GGCT MARCKSL1 PEAK1 ASB4 DRC2 C1QC MSH4 ARHGEF17 NONO PHF11 PXN ZNG1A LY6G6E ANKRD17 SMG6 SDF2L1
MIR187 CCL1 CLDN1 ZNF282 CDK17 GADD45B CHSY1 NES ELOB ZDHHC1 OXR1 SGCZ TOR1AIP2 B3GLCT CREBZF C1orf115 NPAS2 MYL6 ANK2 XKR6 RBAK NDUFS2 RAMP1 TMEM95 PRKCH
MAP4 TMEM247 ZBP1 YDJC RPRM ABHD8 RPS15 IFIT2 RABGGTA SGPL1 NOP56 RSPH6A METTL2A GGT7 CARMIL1 RELT AJUBA ABCD4 CXCL12 ATXN2L EMP3 SEMA5B RBM12B CYP46A1 VAMP4
SLC34A2 POLRMT C2CD4C ZFP90 TRIP6 ICOSLG CTSH TMEM238 ADRA2B ECH1 ATF7IP AP1B1 SCPEP1 MEAK7 GCN1 GALP ZNF208 TAF10 KHK TEKT5 N4BP2 PNMA1 PEX1 DLG3 ABHD13
PTGFR MLXIPL ADAP1 NOP14 PDIK1L TFAP2C STK24 PLAGL2 POP5 CHCT1 PACRG DEF8 ZNF764 CCP110 DPYSL3 HLA-E TSLIG3C ADM DRC4 B3GALT6 PPM1G ATP6V0E2 PLEKHG1 CRISP2 PHYH
CDK13 SLC26A6 MECOM ARMC9 TOX ARHGEF28 MYH4 MXRA8 COPG1 GON7 GRPR SLC25A45 SNHG11 ATRNL1 ABCB4 HROB AP3S1 TGFB3 RND3 GTF2H2 GIMAP5 ARHGEF12 RO60 KIF1B NXPE4
SIK1 NDUFA12 EFNB1 FA2H POLR2H RTL9 DOP1A FTL FBXL6 DLL3 ZCCHC9 NFKBIA IFNB1 HAUS7 BCL6B SOX15 TMEM229B DNAJB14 SLC9A4 TMEM260 MAT2A MAP4K2 SLC17A2 FJX1 MAGEE1
SCARNA2 ADH1A ACTL10 STOML2 DUSP12 GAREM1 TRIM14 MED23 SLC16A14 NCK1 E2F5 HES2 OCSTAMP TUBB2A SETMAR IRAK2 H2AC20 POP7 KRTAP12-2 RARB SEMA6A SNAPIN FAM120A HEBP2 PIM1
RBM22 SACK1D YTHDF2 AGPAT2 CNNM3 ASIC5 MIR17 WNT9A MXD1 ARID1B GNPDA1 PHACTR3 GEMIN4 SNORA24 RABIF LRRC75A AP1M2 SMPD4 NR6A1 CYTH4 LMBRD1 CDC42BPG NDUFA13 GNG7 RPL10A
RALGDS DIRAS2 TRAF7 CCDC90B CPNE2 SPMIP4 AKAP8L HS3ST1 MIR615 PRSS38 ARHGEF26 RIN1 SLC35E4 WRAP53 LNX2 FANCE SHROOM2 SCARA5 DHX57 NFIL3 NEK8 UQCC2 MSH3 RAD51D SLC26A2
HCRT KLHL24 HES5 TMX2 LSM11 PEX7 LRATD2 PDLIM5 MAPK1IP1L BTF3 RAB1A PPP1R16B CFAP100 DAAM1 DACT3 LIMK1 PIGZ USB1 HDDC3 TP53BP2 MTMR6 METTL25 ARHGAP26 ANKRD52 SNORA7A
NEMP2 NDUFC1 YWHAG TACC1 MATR3 INKA1 PSORS1C2 HPS1 DKK4 HS3ST2 COL12A1 LDAH SPEF2 SIRT7 CCNJL TGFB1 HK1 SNX17 CGNL1 CA13 CHADL RUFY4 PPP2R2D COXFA4L2 CCDC88A
IGSF11 GFI1B BPTF GPC4 MATCAP2 DEF6 PIGT CMTM3 LYRM9 BTC ERFE SSC5D PAFAH1B3 ZZZ3 AIPL1 WNT9B H3-3B MTCL1 HAO1 NEK3 USP47 FBXO9 PLXNA2 KCNK4 SERPINB6
ITPA HEPACAM2 LY6G5B TNNT3 CDC6 CSF3 P3H1 CNTNAP4 SEMA3G LRATD1 BSCL2 CXCL1 ZNF189 NGFR PPM1D OXCT1 ERCC4 CFAP52 ZFP41 TPRKB WFDC12 FAAP100 CENATAC SLC39A9 RBL1
PIERCE1 PDXP AMIGO3 POLD1 EHD2 SEC24C ISCU SYN3 GJD3 ZMIZ1 ACAA2 TCERG1L NTS NIPAL3 LACTBL1 IGF1R PPP1R14A SPIN1 FBXO47 SLC37A2 WDFY3 IFT25 LRRN4CL TEX264 PKP4
SH3BP5 TBCC MIEF2 GCC1 UBE4A ERBB3 ISG20L2 SLC30A1 DEGS2 LETM2 BRPF1 EIF3F TMEM109 YLPM1 VIPR1 POLM PTEN NECAB2 CRTAC1 SATB1 GTPBP4 ROBO3 GLYCTK ADK KXD1
STAG1 TRPV2 BPI TUBA1A ERC2 GATA3 RNF41 ZNF423 PLRG1 ASL PGBD1 LRFN2 NEDD4L MRPL23 IRX5 CHP1 CATSPERZ PDZRN3 RANBP9 PPM1H DHX9 COA7 BCAP31 SLC25A15 GNG10
SGF29 DLX2 KLHDC7A TLR3 C4orf36 EFNB2 ASCL4 JUN RGCC COG3 RNF8 NAAA MSL3B H4C11 DOCK5 DYNLL2 TNFRSF11A INTS15 NBEA MRM1 SLC35G2 WSCD1 OLIG2 PPM1F TNNI3
NOX4 LRRC15 GNG8 HOMER3 STXBP3 THRB DCBLD1 FAM133B ABHD17B MIR760 C17orf78 ARHGAP45 GNG3 BCR RXFP3 CDC14A SORCS3 HASPIN FAF1 HNRNPUL1 RAPGEF1 TBC1D10C FRAT2 TPBGL ALDH1A2
PEAR1 APPL2 PTK2B SAV1 SLC6A4 BACC1 NPL GUCA1B WNT11 GRIN2A FANCA PAIP2 MRPL39 MADCAM1 DENND2D KLHL15 MTHFD2 PERP KPNA4 RASGEF1B CCDC6 RYR1 TDRP SLC2A4 ZMYND10
ASGR1 ZFP36 GALNT4 ZC3H14 NSG2 RPS19 UTP6 BOLA3 NME8 PIGV MB21D2 SLC25A10 PSTK IDUA NEUROG2 TMEM220 SNORA17B UBQLN4 COG5 CIDEB FLII SRP9 ANKRD13B RETREG2 KL
RORA TMEM101 OMA1 FAM219A PLIN3 USP2 B9D2 GNB1 METTL13 LPCAT4 CBLC RCBTB1 KCTD19 SCN8A MIR449B PIEZO1 NKPD1 ZNF319 NBEAL1 ZNF598 AKR1E2 SNRPE CIAO3 SACK1H TP53I11
CDK2AP1 PRKAA1 PSIP1 QSER1 ABCB11 FANCC GRIFIN SLFN12 ZMYM5 VAT1 ZNF746 PAK1IP1 DBT WSB2 ZBTB41 MOB3B PFKL KMT2B ENOPH1 MORF4L2 UBE2L6 ZNF250 DTX4 NSFL1C YWHAH
RIPOR1 TRIM50 AMMECR1L BOD1L1 CHRM1 SNCG UBTF GNPTAB PPFIA3 COL27A1 RBM45 CEP164 ZC3H12B NXNL2 MOGS ZPR1 OVCA2 BOLL DBNL TKFC SH3PXD2A CDH10 IDNK TESMIN TAGLN
DSEL SLC10A2 OSBPL7 CGREF1 SPRED1 ETS2 ADRA2A PPM1J FAM174C KIFC2 TMEM167B FARP1 NDUFV2 ATP6V1D SERTAD1 TCTN3 SCN3A TTYH1 COPS7A SOX4 MAN1A1 SYCP2 HOXC10 MET KIFC1
RERE CR2 ZC2HC1A HOGA1 COL5A1 ASAP2 DIP2B KLHL11 RAI1 OSGIN1 TINF2 PGGHG PTPN9 NDUFB10 SERPINA3 DGKZ GLOD5 SPART APOO HPCA DNA2 POLA2 TSPAN12 NTRK2 ITPK1
CDK18 CHRNA7 SPTSSB SNORD93 ELOVL4 NUS1 UBE2F SQOR NRN1L VAV2 CEP55 RBM17 FLVCR2 MRPS12 EIF3G TBC1D1 MYLK4 EOGT BRPF3 MVD SLC43A2 NOP9 TNFRSF21 UROD MCM5
NIPBL HMG20A HMCN1 PPP2R2A HECTD3 C9orf152 KCNA7 LSMEM1 ALDH18A1 MRPS2 METTL5 H4C3 DCTD PRRC2B NECAP1 TIMCC ERMAP CALR GIN1 ARHGDIA MIR148B AAMDC F13B TNRC6B PHRF1
PLEKHA2 SYT6 SPATA33 ITGA3 TTC3 NIPAL1 KCNK13 DHX16 CNEP1R1 SLC75A1 CXCR1 CYREN SLC25A28 EEF2 PDGFD CAPN1 PPARG IGFBP4 VPS37D SMYD2 LTB ADSL MAFB LARGE1 CAMTA2
HIPK3 H2AX NRM TOP3B RARS1 ETV2 TIMELESS MREG MYO1D MAPK3 FMO4 ANTXR1 NOL11 RPS6KA1 H2BC13 SCRN2 SLC16A10 KIN RCOR2 PIKFYVE SHISA2 NOL9 AANAT POMK CUL4A
POMT1 RBM46 SLC48A1 MIR449C LAMC3 JAG1 TTC5 PKLR RADIL MYH11 SCG2 MINPP1 SRR IRF9 PRPF18 CTSA ZBTB16 AK3 MLST8 TMC8 PKNOX2 SNPH TOMM20L NREP FOXJ1
OLFML2A MEGF8 CCDC172 UBE2E3 CDK2AP2 AP1M1 EIF2S3 NECAP2 GJA4 R3HCC1 MIPOL1 ODR4 BASP1 CASP2 PIR SLC2A1 SELENOP MLLT1 OTUD3 NFKBIL1 BTBD17 AOC2 HIF1AN NNMT NUP50
RTN4 FCHSD2 TTC12 RNF185 VSTM2L CRK EEIG1 FZD7 MGAT5 REV1 DNMBP ALOX12 DHFR KBTBD13 LCORL KIF26B CCDC121 LRRC66 CCDC126 CREBL2 C16orf90 LRCH1 PCNX2 SGO1 GPSM2
